Organism: Homo sapiens
Source: DisGeNET, all sources
Class: Disease or Syndrome

Score 0.1 to 0.3 (2):
- ALDH7A1 (aldehyde dehydrogenase 7 family member A1)
- KCNQ2 (potassium voltage-gated channel subfamily Q member 2)

Score below 0.1, mostly text-mined (15):
- SCN2A (sodium voltage-gated channel alpha subunit 2)
- KCNQ3 (potassium voltage-gated channel subfamily Q member 3)
- P2RX7 (purinergic receptor P2X 7)
- SCN3A (sodium voltage-gated channel alpha subunit 3)
- SLC12A2 (solute carrier family 12 member 2)
- PLA2G4A (phospholipase A2 group IVA)
- SCN1A (sodium voltage-gated channel alpha subunit 1)
- STXBP1 (syntaxin binding protein 1)
- SUOX (sulfite oxidase)
- SLC30A3 (solute carrier family 30 member 3)
- KAT5 (lysine acetyltransferase 5)
- KCNQ5 (potassium voltage-gated channel subfamily Q member 5)
- SLC12A5 (solute carrier family 12 member 5)
- IL33 (interleukin 33)
- SLC13A5 (solute carrier family 13 member 5)

Disease: Convulsions in the newborn
UMLS: C0159020
